Organism: Canis lupus familiaris
Source: Gene Ontology annotations
Aspect: biological process
Evidence codes: IEA electronic annotation

Genes annotated directly (1):
- ASS1 (argininosuccinate synthase 1): involved in, IEA

GO term: L-citrulline catabolic process
The chemical reactions and pathways resulting in the breakdown of L-citrulline.
Identifier: GO:0019241
Synonyms: citrulline breakdown; citrulline catabolism; citrulline degradation
Parent terms: is a amino acid catabolic process; is a non-proteinogenic amino acid catabolic process
